microRNA set: PHF8
Species: Homo sapiens
Database: miEAA, NPInter mature

microRNAs (3):
hsa-miR-744-3p, hsa-miR-193b-3p, hsa-miR-1229-3p
